Organism: Canis lupus familiaris
Source: Gene Ontology annotations
Aspect: biological process
Evidence codes: IEA electronic annotation

Genes annotated directly: involved in, IEA (5):
GIN1, THAP9, SCAND3, KRABD2, NYNRIN

GO term: DNA integration
The process in which a DNA segment is incorporated into another, usually larger, DNA molecule such as a chromosome.
Identifier: GO:0015074
Parent terms: is a DNA metabolic process
